Organism: Homo sapiens
Source: Harmonizome
Statements describing functions of genes distilled from biomedical publications

## mcam
melanoma cell adhesion molecule.  (NCBI Entrez Gene Database, 4162)
Genes: AKT1, ITGA4, ITGB1, MCAM, SELPLG

## tffs
Genes: DMBT1, TFF1, TFF2, TFF3

## cystathionase
Genes: CTH, NR1H4

## copg2
coatomer protein complex, subunit gamma 2.  (NCBI Entrez Gene Database, 26958)
Genes: CEP41, COPG2, COPG2IT1, MEST

## dqa10301dqb10302
Genes: HLA-B, HLA-DQA1, HLA-DQB1

## prpp
Genes: HPRT1, PRPS1

## gliostatin
Genes: SP1, TYMP

## xxii
Genes: COL22A1, GABRR2, SYT1

## c3po
Genes: AGO2, PLCB1, TSN, TSNAX

## barx1
BARX homeobox 1. This gene encodes a member of the Bar subclass of homeobox transcription factors. Studies of the mouse and chick homolog suggest the encoded protein may play a role in developing teeth and craniofacial mesenchyme of neural crest origin. The protein may also be associated with differentiation of stomach epithelia. [provided by RefSeq, Jul 2008] (NCBI Entrez Gene Database, 56033)
Genes: BARX1, FOXC1, PITX2

## microvesicle
Genes: EPAS1, HIF1A, PAK1, PAK2, RAB22A

## ifna17
interferon, alpha 17.  (NCBI Entrez Gene Database, 3451)
Genes: IFNA10, IFNA17, IFNA2, IFNG

## heteroplasmy
Genes: MT-TK, MT-TL1, NR4A2

## zkscan3
zinc finger with KRAB and SCAN domains 3.  (NCBI Entrez Gene Database, 80317)
Genes: ITGB4, VEGFA, ZKSCAN3

## tp53inp2
tumor protein p53 inducible nuclear protein 2.  (NCBI Entrez Gene Database, 58476)
Genes: HNRNPA2B1, TP53INP2

## irf2bp1
interferon regulatory factor 2 binding protein 1.  (NCBI Entrez Gene Database, 26145)
Genes: ATF2, IRF2BP1, JDP2

## plekhg3
pleckstrin homology domain containing, family G (with RhoGef domain) member 3.  (NCBI Entrez Gene Database, 26030)
Genes: CHURC1, MTHFD1, PLEKHG3

## hyperimmunoglobulin
Genes: AICDA, DOCK8, IL17A, MVK, STAT3

## lonafarnib
Genes: GGPS1, MTOR, MVK, RHEB

## xautosome
Genes: DACH2, KLF8

## neurobblastoma
Genes: CASP9, TP53

## ins145p3r1
Genes: CAPN1, ITPR1

## eaf1
ELL associated factor 1.  (NCBI Entrez Gene Database, 85403)
Genes: EAF2, TFPT

## fadu
Cell line derived from squamous cell carcinoma of the hypopharynx. (Experimental Factor Ontology, EFO_0002178)
Genes: BSG, HIF1A, KRT18, SMAD4

## ankk1
Genes: ANKK1, DBH, DRD2, NCAM1, TTC12

## xrcc2rad51d
Genes: RAD51D, XRCC2

## hsc4
Genes: EPCAM, ITGA3, ITGB1, SNAI2, SP1

## nucleobindin
Genes: GNAI1, NUCB1

## gsk3betaaxin
Genes: CTNNB1, GSK3B

## phlda3
pleckstrin homology-like domain, family A, member 3.  (NCBI Entrez Gene Database, 23612)
Genes: AKT1, PHLDA3, TP53


Collection: GeneRIF Biological Term Annotations
